microRNA set: nucleotide binding
Species: Homo sapiens
Database: miEAA, miRPathDB GO Molecular function mature

microRNAs (70):
- hsa-miR-218-5p
- hsa-miR-96-5p
- hsa-miR-92a-3p
- hsa-miR-597-3p
- hsa-miR-34b-3p
- hsa-miR-199a-5p
- hsa-miR-16-5p
- hsa-miR-1233-5p
- hsa-miR-103a-3p
- hsa-miR-221-3p
- hsa-miR-19a-3p
- hsa-miR-6758-3p
- hsa-miR-324-3p
- hsa-miR-193b-3p
- hsa-let-7b-5p
- hsa-miR-145-5p
- hsa-miR-8077
- hsa-miR-125b-5p
- hsa-miR-155-5p
- hsa-miR-1296-5p
- hsa-miR-99b-5p
- hsa-miR-4278
- hsa-miR-149-5p
- hsa-miR-203a-3p
- hsa-miR-214-3p
- hsa-miR-192-5p
- hsa-miR-99a-5p
- hsa-miR-133b
- hsa-miR-100-5p
- hsa-miR-331-3p
- hsa-miR-4682
- hsa-miR-93-3p
- hsa-miR-7846-3p
- hsa-miR-26a-5p
- hsa-miR-625-3p
- hsa-miR-376c-3p
- hsa-miR-148a-3p
- hsa-miR-6774-3p
- hsa-miR-30a-5p
- hsa-miR-424-5p
- hsa-miR-451a
- hsa-miR-877-3p
- hsa-miR-197-3p
- hsa-miR-186-5p
- hsa-miR-215-5p
- hsa-miR-34a-5p
- hsa-miR-26b-5p
- hsa-miR-2909
- hsa-miR-15b-5p
- hsa-miR-6716-3p
- hsa-miR-518c-3p
- hsa-miR-484
- hsa-miR-125a-5p
- hsa-miR-15a-5p
- hsa-miR-18a-5p
- hsa-miR-18a-3p
- hsa-miR-4529-5p
- hsa-miR-199a-3p
- hsa-miR-205-5p
- hsa-miR-181a-2-3p
- hsa-miR-615-3p
- hsa-miR-497-5p
- hsa-miR-101-3p
- hsa-miR-107
- hsa-miR-222-3p
- hsa-miR-1-3p
- hsa-miR-152-3p
- hsa-miR-503-5p
- hsa-miR-195-5p
- hsa-miR-744-5p
